Organism: Homo sapiens
Source: Enrichr library Rummagene signatures
Set type: gene sets mined from supplementary tables of open-access papers
Resource: https://rummagene.com/

Labelled down (317):
AAAS, ACACA, ACADM, ACLY, ACOT7, AHCY, AIP, ALDH2, ALDH5A1, ALDOA, ALDOC, ALG1, ALG11, ALG1L2, ALG3, APEX1, ARHGDIA, ARHGDIB, ASNS, ATP1A1, ATP2A2, ATP2C2, ATP5F1A, ATP5F1C, ATP5MK,
ATP5PB, AZGP1, B3GALT4, BCAT1, BCCIP, BLK, BTK, BUB3, CAD, CALR, CAND1, CANX, CASP14, CCT2, CCT3, CCT4, CCT6A, CCT7, CCT8, CD37, CD38, CD74, CDK1, CDKAL1, CEND1,
CFL1, CKAP4, CLTC, COMT, CORO1A, CREBRF, CSTA, CTH, CYB5B, DARS1, DCK, DDX5, DERL1, DHX9, DSC1, DSG1, DSP, EEF1B2, EEF1G, EEF2, EIF2S1, EIF4H, ELMO1, ENDOD1, ENO1,
ERH, EZR, FABP5, FABP5P3, FARS2, FASN, FERMT3, FKBP1A, FKBP1C, FKBP4, GAP43, GAPDH, GCN1, GDI2, GOT2, GPD2, GSTO1, GSTP1, GTF2I, H1-5, HACD3, HADHA, HDAC7, HM13, HMGB2,
HMOX2, HNRNPA2B1, HNRNPD, HNRNPF, HNRNPH1, HNRNPK, HNRNPM, HNRNPU, HSD17B10, HSD17B12, HSDL1, HSP90AA1, HSP90AA4P, HSP90AB1, HSP90AB3P, HSP90B1, HSP90B2P, HSPA5, HSPA8, HSPA9, HSPD1, IMPDH2, IPO5, IPO7, JUP,
KHSRP, KPNB1, KPRP, KRT18, LAPTM5, LCP1, LDHA, LDHB, LRPPRC, MAP2K7, MCCC1, MDH1, MDH2, ME2, MIF, MS4A1, MT-ND5, MTCH2, MTHFD1, MTHFD1L, MYH9, NARS1, NCAPD2, NCEH1, NDC1,
NHEJ1, NONO, NPM1, NR3C1, NT5DC1, NUCLEOLIN, NUP210, P4HB, PA2G4, PAICS, PARK7, PARP1, PCBP1, PCK2, PCNA, PDIA3, PDIA4, PEBP1, PFKL, PFKP, PFN1, PGK1, PHB1, PHGDH, PIP4K2B,
PKM, PMPCB, PNPT1, POLR2H, PPAT, PPIA, PPIB, PRAF2, PRDX1, PRDX2, PRKDC, PRMT1, PRSS56, PRXL2A, PSAT1, PSME1, PSME2, PTBP1, PTGES2, PTGES3, RACK1, RAN, RANBP1, RFC2, RFTN1,
RPL11, RPL12, RPL13, RPL14, RPL15, RPL17, RPL18, RPL18A, RPL19, RPL21, RPL22, RPL24, RPL27A, RPL29, RPL3, RPL30, RPL37, RPL4, RPL6, RPL7, RPL7A, RPL8, RPL9, RPN1, RPS11,
RPS14, RPS15A, RPS16, RPS17, RPS2, RPS20, RPS23, RPS3, RPS3A, RPS4X, RPS5, RPS6, RPS8, RPS9, RPSA, RPSA2, RTN1, RTN3, RTN4, S100A8, S100A9, SCARB1, SERPINB12, SERPINB9, SF3B1,
SF3B3, SFN, SFPQ, SFXN1, SHMT2, SHROOM3, SLC16A1, SLC19A1, SLC1A4, SLC1A5, SLC25A3, SLC25A5, SLC35E1, SLC3A2, SLC44A1, SLC7A5, SMC2, SND1, SPCS2, SPTLC1, SRM, SRP14, STIP1, STT3A, SYNCRIP,
SYPL1, TAGLN2, TAP1, TAP2, TCL1A, TCP1, TEC, TECR, TFRC, TGM3, TKT, TMED1, TMEM33, TMX1, TNPO1, TOMM40, TP53BP1, TPI1, TRABD, TRAP1, TTLL11, TUBA4A, TUBB, TUBB3, TUFM,
TXN, TXNL1, UBA1, UQCRC1, USP14, VCP, VDAC1, VDAC2, VDAC3, XPO1, XPO5, XRCC5, XRCC6, YWHAE, YWHAG, YWHAQ, YWHAZ

Gene set: PMC8041284-ja0c10644 Si 003.xlsx-Dataset S2-Dataset S2 Pull-down Proteomics Of Mino Cells Treated With 1 µM Compound For 1 H And 10 µM Ibrutinib-Alkyne For Additional 1 H
Study: PMC8041284
